Agrobacterium radiobacter: curated Gene Ontology annotations
Source: UniProt-GOA
Evidence codes: EXP inferred from experiment; IDA direct assay

4-sulfomuconolactone hydrolase activity (molecular function, GO:0102998)
- A6XIG7 (4-sulfomuconolactone hydrolase): enables, IDA PMID:17660282

o-pyrocatechuate decarboxylase activity (molecular function, GO:0050150)
- rdc (Gamma-resorcylate decarboxylase): enables, EXP PMID:15474471
